Set: PMC8195604-elife-66608-supp2.xlsx-Sheet1-Supplementary File 2 KSR1-dependent Genes Predicted In Mesenchymal-Up Signature Identified By GSEA KSR1
Species: Homo sapiens
Database: Enrichr library Rummagene kinases
Study: PMC8195604
Set type: gene sets mined from supplementary tables of open-access papers
Resource: https://rummagene.com/

Genes (11):
ECM1, FBLN5, CA2, CAPG, NR4A1, TNFRSF12A, TGFB3, VIM, NR2F1, EGR2, CHRNB1
